NONMMUG023103
Mus musculus, miEAA, NPInter mature

microRNAs (3):
mmu-miR-153-3p, mmu-miR-140-5p, mmu-miR-758-3p
